# absent Rohon-Beard neuron

Organism: Xenopus laevis
Source: Xenbase phenotype annotations

Absence of Rohon-Beard neuron.

Genes whose perturbation gives this phenotype (3):
- nle1.S (notchless homolog 1 S homeolog): mRNA injection PMID:16611995
- notch1.L (notch 1 receptor L homeolog): mRNA injection PMID:16611995; mRNA injection PMID:31899211
- notch1.S (notch 1 receptor S homeolog): mRNA injection PMID:16611995

Identifier: XPO:0126155
Synonyms: missing Rohon-Beard neuron
